Organism: Drosophila melanogaster
Source: Gene Ontology annotations
Aspect: molecular function
Evidence codes: IBA biological aspect of ancestor; IDA direct assay

Genes annotated directly (3):
- Mnn1 (Menin 1): enables, IBA
- CG10336 (uncharacterized protein): enables, IBA
- Blm (Bloom syndrome helicase): enables, IDA PMID:17272294

GO term: Y-form DNA binding
Binding to a DNA segment shaped like a Y. This shape occurs when DNA contains a region of paired double-stranded DNA on one end and a region of unpaired DNA strands on the opposite end.
Identifier: GO:0000403
Synonyms: splayed Y-form DNA binding
Parent terms: is a DNA secondary structure binding
